Organism: Homo sapiens
Source: ChEA3 tissue library, upper GI
Content: genes co-expressed with the factor in samples of this tissue

Co-expressed genes (300):
CAMK2N2 STMN4 CPB2 RBM11 TUBB2B AC007790.4 CHGB CHL1 DSTNP1 MGAT4D DSCAM ELAVL4 TCEAL2 MBLAC1 SLC18A3 RP1-179N16.3 ATP2B2 ELAVL3 SCG5 ANKRD24 CHRNA7 RTN1 RP11-196G11.1 SYT11 PKIA
RAB39B FAM131B PHOX2A GDAP1L1 BASP1 RAPGEF6 MTCO1P42 DLX5 SNPH DCX SLC24A5 UCHL1 ASTN1 EEF1A1P15 KLC1 BEX2 FBXL16 NACAD TMEM200C NWD2 PGBDF CRMP1 NNAT G6PC1 DTD1
FSD1 RPL21P110 FGFBP2 ARG2 TRIM46 ECE2 PTPRG PDZD4 GPR22 NCOA7 CDK5R1 BEX1 SLC2A11 RAMP1 VAT1L BICD1 OR1AB1P CTNNA2 QDPR RAB3A GAP43 ANK2 TMEM147 RPL5P12 GDF1
BEX5 TLCD3B SLC5A7 OLFM1 TAGLN3 RUNDC3B PNMA8B HOXD3 PRPH RP11-1264N5.1 PDE2A CHRNA3 MYT1 DIRAS2 TUBB3 TMX4 SOX4 UNC79 DCLK1 MDGA2 RAB6B STXBP1 SSBP3 SCN3B CELF4
ANKRD30A SRP14 RP11-345K20.2 NUDT10 MLLT11 NELL2 RPL17P20 FAM76A CHRNB4 ANKRD29 ATP1A3 CHD5 INA FXYD7 SNAP91 NSG1 TMEM59L DPYSL3 DYNLRB1 DYNC1I1 RP11-403N16.5 NICOL1 TMSB10 H2BW2 STX1A
PAFAH1B3 GTF2IP1 AC011742.3 TCEAL3 MTMR6 ATP6V1G2 LLNLF-187D8.1 SOX11 EIF4A2P3 GNAQP1 KIF5A AC000374.1 SNRPGP14 HSBP1 NOL4L DLG2 PCDHA13 VAMP2 TBCB PPP2CA MAB21L1 PRR36 TLX2 PLPPR5 TSPAN16
ADGRB1 KIF21A GNAO1 PCLO ZSCAN12 RP11-562I5.1 RP13-685P2.7 CGREF1 DPYSL2 NDUFA3 LSAMP PAK5 JPT1 LYSMD1 CT45A5 NMNAT2 RPL12P20 RAP1GDS1 CT45A10 MAP2 PCSK1N SNAP25 ATP5ME GABRB3 RP11-481A20.10
TMSB10P1 KCNQ5 RP11-548H18.2 KCNIP4 FAM81B DNER CRHBP SLC4A1APP1 NACA3P CCDC112 RP11-267J23.4 TAFA5 TMEM130 SYT1 CR392000.1 CD160 TTC9B CALM1 DPY30 PIGP PPM1E TMEM160 BSCL2 RP3-403A15.5 SH3GL2
CYFIP2 MAPK8IP2 FRG2C FIMP1 ING4 CORO2B SLC68A1 GPR19 CACNA1B MAPT RBMS3 JAKMIP1 RP11-254B13.4 MTND4P32 B3GAT3 ARHGDIG TMEM169 NXF2 TUBB2A CUTA FARSA TCEAL5 ZNF735 MARCKSL1 SERTAD4
NPAS4 MMP17 XKR4 USP50 SYT6 GRK3 RP11-369K16.1 APC2 CAMKV MAP3K19 CADM1 NDUFAF3 SCAMP5 PCBP3 KIF3C KIF1A CPNE8 STMN2 SEPTIN6 GRIA2 SCG3 FGF13 MAP7 NECTIN3 BRSK2
RPL12P6 AF186192.5 ASCL1 TIMM29 CLDN14 MRPL20 ZBTB49 CTD-2108O9.4 MARCHF4 RP11-763B22.3 SNRPCP10 CALM2 SNRPCP11 CLVS2 TBPL1 DYNLT1 KB-1907C4.2 MT3 NKAIN1 THAP8 NUDT14 PLGRKT CLEC18B NUP93 AC009237.11
PPIAP23 ZNF641 CENPV SRRM3 RP11-173M1.5 MARCHF2 CLGN TXK PHOX2B TUBA1A MIF PFDN2 ATCAY RPP38 NIT1 TUBB3P1 PPIAP15 BCLAF1P2 RPS12P24 ATL1 GAGE12E WSCD2 SATB1 NDUFB7 REEP2

Transcription factor: DLX6 (distal-less homeobox 6)
